Gene set: PRE6
Species: Saccharomyces cerevisiae
Database: YeastEnrichr library PPI Hubs BioGRID 2018
Set type: interaction partners of the named gene

Genes (70):
BFR1, UFD4, RPN9, SRO9, APPL2, RPN12, RPN10, PRE4, MAE1, RPN11, PUP2, UMP1, IRC25, EST1, RPN2, FUB1, BRE5, CDC4, NAB2, HHT1, PRE6, PRE3, ECM29, RPN1, PPH22,
UBR1, PRE2, RPN7, PRE10, ESA1, RPN3, RPN6, PUP1, DHH1, UBC, PRE8, PRE7, CSE4, PIN3, MOT2, PWP2, CIN8, RPT1, GOLGA2, SLM1, MLP2, RPC82, PAC2, RVB2, PRE9,
CMR1, PRE1, SSB2, HHT2, POC4, RVB1, RPT5, NUP53, RPN5, CIC1, RPN8, GIS2, RPT3, BLM10, PRE5, PSE1, SCL1, PUP3, UBP3, SBP1
